Organism: Bos taurus
Source: Gene Ontology annotations
Aspect: molecular function
Evidence codes: IEA electronic annotation

Genes annotated directly (1):
- TKFC (triokinase and FMN cyclase): enables, IEA

GO term: FAD-AMP lyase (cyclizing) activity
Catalysis of the reaction: FAD = AMP + H+ + riboflavin cyclic-4',5'-phosphate.
Identifier: GO:0034012
Parent terms: is a cyclase activity; is a phosphorus-oxygen lyase activity
